blood coagulation
Homo sapiens, Harmonizome dataset GO Biological Process Annotations 2015

The sequential process in which the multiple coagulation factors of the blood interact, ultimately resulting in the formation of an insoluble fibrin clot; it may be divided into three stages: stage 1, the formation of intrinsic and extrinsic prothrombin converting principle; stage 2, the formation of thrombin; stage 3, the formation of stable fibrin polymers. (Gene Ontology, GO_0007596)

Link: http://amigo.geneontology.org/amigo/term/GO:0007596
Set type: biological process

Genes (464):
A2M, ABCC4, ABL1, ACTB, ACTN1, ACTN2, ACTN4, ADORA2A, ADRA2A, ADRA2B, ADRA2C, AK3, AKAP1, AKAP10, AKT1, ALB, ALDOA, ANGPT1, ANGPT2, ANGPT4, ANO6, ANXA5, AP3B1, APBB1IP, APOA1,
APOB, APP, ARRB1, ARRB2, ATP1B1, ATP1B2, ATP1B3, ATP2A1, ATP2A2, ATP2A3, ATP2B1, ATP2B2, ATP2B3, ATP2B4, BCAR1, BLOC1S6, BRPF3, BSG, C1QBP, C4BPB, CABLES1, CALU, CAP1, CAPZA1, CAPZA2,
CAPZB, CARMIL1, CAV1, CBX5, CD177, CD2, CD244, CD36, CD44, CD47, CD48, CD58, CD59, CD63, CD84, CD9, CDC42, CDK2, CDK5, CEACAM1, CEACAM6, CEACAM8, CENPE, CFD, CFL1,
CLU, COL1A1, COL1A2, CPB2, CRK, CSK, CXADR, CYP4F11, CYP4F2, DAGLA, DAGLB, DGKA, DGKB, DGKD, DGKE, DGKG, DGKH, DGKI, DGKK, DGKQ, DGKZ, DOCK1, DOCK11, DOCK6, DOCK8,
DOCK9, DOK2, DTNBP1, EFEMP2, EGF, EHD1, EHD2, EHD3, ENPP4, ENTPD1, ESAM, F10, F11, F11R, F12, F13A1, F13B, F2, F2R, F2RL1, F2RL2, F2RL3, F3, F5, F7,
F8, F9, FCER1G, FGA, FGB, FGG, FGR, FLNA, FN1, FYN, GAS6, GATA1, GATA2, GATA3, GATA4, GATA5, GATA6, GGCX, GLG1, GNA11, GNA12, GNA13, GNA14, GNA15, GNAI1,
GNAI2, GNAI3, GNAQ, GNAT3, GNB1, GNG2, GP1BA, GP1BB, GP5, GP6, GP9, GRB14, GRB2, GRB7, GUCY1A1, GUCY1A2, GUCY1B1, HABP4, HBB, HBD, HBE1, HBG1, HBG2, HDAC1, HDAC2,
HGF, HMG20B, HNF4A, HPS1, HPS4, HPS5, HPS6, HRAS, HRG, HSPA5, IFNA10, IFNA14, IFNA16, IFNA17, IFNA2, IFNA21, IFNA4, IFNA5, IFNA6, IFNA7, IFNA8, IFNB1, IGF1, IGF2, INPP5D,
IRAG1, IRF1, IRF2, ITGA1, ITGA10, ITGA2, ITGA2B, ITGA3, ITGA4, ITGA5, ITGA6, ITGAL, ITGAM, ITGAV, ITGAX, ITGB1, ITGB2, ITGB3, ITPK1, ITPR1, ITPR2, ITPR3, JAK2, JAM2, JAM3,
JAML, JMJD1C, KCNMA1, KCNMB1, KCNMB2, KCNMB3, KCNMB4, KDM1A, KIF11, KIF15, KIF18A, KIF22, KIF23, KIF26A, KIF2A, KIF2B, KIF2C, KIF3A, KIF3B, KIF3C, KIF4A, KIF4B, KIF5A, KIF9, KIFAP3,
KIFC1, KLC1, KLC2, KLKB1, KNG1, KRAS, L1CAM, LAMP2, LAT, LCK, LCP2, LEFTY2, LMAN1, LNPK, LRP8, LYN, LYST, MAFF, MAFG, MAFK, MAG, MAPK1, MAPK14, MAPK3, MERTK,
MFN2, MGLL, MMP1, MMRN1, MPIG6B, MPL, MYB, NBEAL2, NFE2, NOS1, NOS2, NOS3, NRAS, OLR1, ORAI1, P2RX1, P2RY1, P2RY12, PABPC4, PAPSS2, PDE10A, PDE11A, PDE1A, PDE1B, PDE2A,
PDE3A, PDE3B, PDE5A, PDE9A, PDGFA, PDGFB, PDPK1, PECAM1, PF4, PFN1, PHF21A, PIK3CA, PIK3CB, PIK3CG, PIK3R1, PIK3R2, PIK3R5, PIK3R6, PLA2G4A, PLAT, PLAU, PLAUR, PLCG1, PLCG2, PLEK,
PLG, PPBP, PPIA, PPIL2, PRCP, PRKACA, PRKACB, PRKACG, PRKAR1A, PRKAR1B, PRKAR2A, PRKAR2B, PRKCA, PRKCB, PRKCD, PRKCE, PRKCG, PRKCH, PRKCQ, PRKCZ, PRKG1, PRKG2, PROC, PROCR, PROS1,
PROZ, PRTN3, PSAP, PTGIR, PTK2, PTPN1, PTPN11, PTPN6, PTPRJ, RAB27A, RAB5A, RAC1, RAC2, RACGAP1, RAD51B, RAD51C, RAF1, RAP1A, RAP1B, RAPGEF3, RAPGEF4, RASGRP1, RASGRP2, RBSN, RCOR1,
RHOA, RHOB, RHOG, SCG3, SCUBE1, SELE, SELL, SELP, SELPLG, SERPINA1, SERPINA10, SERPINA5, SERPINB2, SERPINC1, SERPIND1, SERPINE1, SERPINE2, SERPINF2, SERPING1, SH2B1, SH2B2, SH2B3, SHC1, SHH, SIN3A,
SIRPA, SIRPG, SLC16A1, SLC16A3, SLC16A8, SLC3A2, SLC7A10, SLC7A11, SLC7A5, SLC7A6, SLC7A7, SLC7A8, SLC7A9, SLC8A1, SLC8A2, SLC8A3, SOD1, SOS1, SPARC, SRC, SRGN, STIM1, STX4, STXBP3, SYK,
TBXA2R, TEK, TF, TFPI, TFPI2, TGFB1, TGFB2, TGFB3, THBD, THBS1, THPO, TIMP1, TLN1, TMSB4X, TP53, TREM1, TRPC3, TRPC6, TRPC7, TTN, TUBA4A, VAV1, VAV2, VAV3, VCL,
VEGFA, VEGFB, VEGFC, VEGFD, VKORC1, VPS45, VWF, WAS, WDR1, WEE1, YES1, YWHAZ, ZFPM1, ZFPM2
